# syndromic microphthalmia 14

Organism: Rattus norvegicus
Source: Alliance of Genome Resources disease annotations
Evidence codes: IEA electronic annotation

A syndromic microphthalmia characterized by microphthalmia with coloboma or clinical anophthalmia, with or without rhizomelic skeletal dysplasia that has material basis in heterozygous or homozygous mutation in the MAB21L2 gene on chromosome 4q31.3.

Associated genes (1):
- Mab21l2 (mab-21 like 2): implicated via orthology, IEA based on MAB21L2 (Hsa)

Identifier: DOID:0111802
Synonyms: colobomatous microphthalmia-rhizomelic dysplasia syndrome; MAB21L2-RELATED CONDITION; MCOPS14; MCSKS; MICROPHTHALMIA/COLOBOMA AND SKELETAL DYSPLASIA SYNDROME; microphthalmia and/or coloboma with or without rhizomelic skeletal dysplasia
Parent terms: is a autosomal genetic disease; is a syndromic microphthalmia; is a coloboma
